Organism: Gallus gallus
Source: Gene Ontology annotations
Aspect: molecular function
Evidence codes: IEA electronic annotation

Genes annotated directly (1):
- CALCR: enables, IEA

GO term: calcitonin binding
Binding to calcitonin, a peptide hormone responsible for reducing serum calcium levels by inhibiting osteoclastic bone reabsorption and promoting renal calcium excretion. It is synthesized and released by the C cells of the thyroid.
Identifier: GO:0032841
Parent terms: is a calcitonin family binding
